mitotic spindle pole body localization
Candidozyma auris, Gene Ontology annotations

A process in which a mitotic spindle pole body is transported to, or maintained in, a specific cellular location.

Identifier: GO:1990608
Synonyms: establishment and maintenance of spindle pole body localization
Parent terms: is a spindle pole body localization; is a mitotic cell cycle process
Child terms with annotated genes: mitotic spindle pole body insertion into the nuclear envelope (1)
Aspect: biological process
Evidence codes: IEA electronic annotation

Genes annotated directly (1):
- B9J08_003360: acts upstream of or within, IEA
